Disease: vesicoureteral reflux
Species: Drosophila melanogaster
Database: Alliance of Genome Resources disease annotations
Description: A ureteral disease characterized by backward flow of urine from the urinary bladder into the ureter.
Identifier: DOID:9620
Synonyms: vesico-ureteral reflux; vesicoureteral reflux 1; VUR; VUR1
Parent terms: is a ureteral disease; is a bladder disease
Child terms with annotated genes: congenital anomalies of the kidney and urinary tract (5)
Evidence codes: IEA electronic annotation

Associated genes (4):
- Sox15 (Sox box protein 15): implicated via orthology, IEA based on SOX17 (Hsa)
- InR (Insulin-like receptor): marker via orthology, IEA based on IGF1R (Hsa)
- robo1 (roundabout 1): implicated via orthology, IEA based on ROBO2 (Hsa)
- robo3 (roundabout 3): implicated via orthology, IEA based on ROBO2 (Hsa)

Further genes annotated to more specific terms (5):
dpp, Timp, Hsc70-1, sv, nAChRalpha3
